protein/peptide distribution: abnormal (nocodazole)
Saccharomyces cerevisiae S288C, Saccharomyces Genome Database phenotype annotations

Parent terms: is a protein/peptide distribution: abnormal

Genes whose perturbation gives this phenotype (2):
- CHD1 (chromatin-remodeling ATPase CHD1): null, classical genetics, G2/M phase, quantity of cohesin (Scc3p) associated with mitotic chromatin is reduced by ~60% PMID:31222142
- CHL1 (DNA helicase): null, classical genetics, G2/M phase, quantity of cohesin (Scc3p) associated with mitotic chromatin is reduced by ~60% PMID:31222142
